Organism: Caenorhabditis elegans
Source: WormEnrichr library Coexpression Predicted GO Biological Process 2018
Set type: genes predicted for the term from their co-expression with genes already linked to it

Genes (200):
Y32F6A.4, vha-16, daf-22, ech-4, apy-1, acox-3, acox-1.4, fbp-1, aat-4, prx-11, elo-6, pcp-2, let-754, slc-36.2, lev-11, dif-1, nhr-80, kat-1, nuo-1, prx-13, fat-2, F32H5.1, nhx-2, gpd-3, Y32F6B.1,
aat-6, nhr-8, nspg-6, acdh-10, F35C8.5, amt-4, strt-10, ctl-2, pcp-4, cyp-35A2, decr-1.1, prx-5, sdha-1, pgp-3, asb-2, ctsa-1.1, elo-5, C14H10.3, aagr-1, etfa-1, cth-1, tpi-1, tmem-135, cpr-5, cpl-1,
col-42, ech-8, C18B2.5, acs-1, smp-2, copg-1, lipl-5, gta-1, slc-17.6, gale-1, pck-2, zip-3, Y7A5A.1, tatn-1, cpz-1, adt-2, K12H4.7, asp-4, gst-42, sgk-1, pbo-4, alp-1, dhcr-24, K02F3.2, unc-27,
aagr-2, acaa-2, B0303.11, gcp-2.1, gpd-2, B0395.3, abhd-3.1, lonp-2, hacl-1, cpz-2, spl-1, haf-4, AC3.5, T16G12.1, K07E3.4, nduf-9, pyk-2, acl-7, pcp-1, nas-37, fce-1, ZK550.6, nuo-5, T02G5.7, ech-5,
maoc-1, gas-1, gba-4, gba-1, vha-6, C01B10.3, rpl-3, gpdh-2, C38H2.2, F09E5.3, R07E3.1, tdo-2, pgm-1, vha-4, R102.4, kmo-1, Y87G2A.2, act-5, cyc-1, gsnl-1, csq-1, ech-7, abt-4, asg-2, sptl-1,
zipt-13, R09F10.1, mrp-3, cyp-35C1, Y38F2AR.12, elo-2, cept-1, T04B8.5, erm-1, eelo-2, elo-1, mnr-1, cpt-2, dhs-28, cnnm-2, C26B9.5, kynu-1, acdh-1, haao-1, zipt-2.1, mans-2, cpr-4, cpt-5, ndus-8, gst-10,
srdh-1, ftn-2, haf-9, pcp-3, ahcy-1, C31H5.6, tnt-2, drd-1, oatr-1, acox-1.5, R11F4.1, bckd-1B, pmt-1, fat-4, T25B9.9, fshr-1, gstk-1, fat-6, asp-5, dpyd-1, inx-16, F56F10.1, bas-1, vha-20, mdh-1,
ctl-1, mecr-2, dhgd-1, ctsa-2, C45E5.1, hphd-1, got-1.2, asp-3, vglu-2, bcat-1, gob-1, acox-1.1, ldp-1, cpr-6, C17C3.1, ltah-1.2, gly-5, hpd-1, ctsa-3.1, asp-2, abhd-3.2, acox-1.6, rhr-1, cdf-2, pmt-2

Set: fatty acid oxidation (GO:0019395)
